Organism: Rattus norvegicus
Source: Alliance of Genome Resources disease annotations
Evidence codes: IEA electronic annotation

Associated genes (1):
- Bcat2 (branched chain amino acid transaminase 2): implicated via orthology, IEA based on BCAT2 (Hsa)

Disease: hypervalinemia and hyperleucine-isoleucinemia
An amino acid metabolic characterized by highly elevated plasma valine and leucine concentrations that has material basis in compound heterozygous mutation in the BCAT2 gene on chromosome 19q13.
Identifier: DOID:0060950
Synonyms: BCAT2-RELATED CONDITION; branched-chain aminotransferase 2 deficiency; BRANCHED-CHAIN AMINOTRANSFERASE DEFICIENCY; HVLI
Parent terms: is a autosomal recessive disease; is a Valinemia
